GO term: ATP-dependent NAD(P)H-hydrate dehydratase activity
Species: Xenopus laevis
Database: Gene Ontology annotations
Description: Catalysis of the reaction: (6S)-6beta-hydroxy-1,4,5,6-tetrahydronicotinamide adenine dinucleotide + ATP = ADP + H+ + NAD(P)H + phosphate.
Identifier: GO:0047453
Synonyms: ATP-dependent H(4)NAD(P)OH dehydratase activity; ATP-dependent H4NAD(P)OH dehydratase activity
Parent terms: is a hydro-lyase activity
Aspect: molecular function
Evidence codes: IEA electronic annotation

Genes annotated directly (2):
- naxd.L (NAD(P)HX dehydratase L homeolog): enables, IEA
- naxd.S (NAD(P)HX dehydratase S homeolog): enables, IEA
